MYH14 (Homo sapiens): relations recorded in curated interaction databases

MYH14 interacts with ABCD3 (IntAct/BioGRID) [PMID 26496610]; AGR2 (BioGRID) [PMID 30575818]; AGRN (BioGRID) [PMID 29872149]; ANKRD50 (BioGRID) [PMID 33961781]; ANLN (BioGRID) [PMID 31586073]; AR (BioGRID) [PMID 32814769]; AURKB (IntAct/BioGRID) [PMID 29568061]; AXL (IntAct/BioGRID) [PMID 35384245]; BRCA1 (BioGRID) [PMID 26831064]; BRCA2 (BioGRID) [PMID 24448238]; BRD4 (BioGRID) [PMID 31239290]; BTF3 (BioGRID) [PMID 33644029]; C7orf25 (BioGRID) [PMID 26186194]; CAVIN1 (IntAct/BioGRID) [PMID 30021884]; CCDC8 (BioGRID) [PMID 24711643]; CCNF (BioGRID) [PMID 33729478]; CCNQ (BioGRID) [PMID 26186194]; CDC73 (BioGRID) [PMID 22863883]; CDK9 (BioGRID) [PMID 26209609]; CEPT1 (IntAct/BioGRID) [PMID 26496610]; CFTR (IntAct/BioGRID) [PMID 26618866, 29924966, 36012204]; CHMP2B (IntAct/BioGRID) [PMID 26496610]; CHMP4B (BioGRID) [PMID 31586073]; CHUK (IntAct/BioGRID) [PMID 14743216, 22863883, 32707033]; CIT (BioGRID) [PMID 31586073].
MYH14 interacts with CLEC4D (BioGRID) [PMID 34709727]; CLEC4E (BioGRID) [PMID 34709727]; COG3 (BioGRID) [PMID 22863883]; CTNNB1 (BioGRID) [PMID 27684187]; CTR9 (BioGRID) [PMID 22863883]; CUL3 (BioGRID) [PMID 35563538]; CXCL6 (BioGRID) [PMID 33961781]; DDX39B (BioGRID) [PMID 27684187]; DLST (IntAct/BioGRID) [PMID 29128334]; DNMT1 (IntAct/BioGRID) [PMID 26496610]; DOT1L (BioGRID) [PMID 35850772]; DPM2 (BioGRID) [PMID 33961781]; DYNLL2 (BioGRID) [PMID 35271311]; ECH1 (IntAct/BioGRID) [PMID 26496610]; ECT2 (BioGRID) [PMID 31586073]; ELK3 (IntAct/BioGRID) [PMID 35140242]; EPHA6 (IntAct/BioGRID) [PMID 35384245]; ESR1 (IntAct/BioGRID) [PMID 21182205, 25604459]; ESR2 (IntAct) [PMID 21182203]; ETV5 (BioGRID) [PMID 26186194]; EZH2 (BioGRID) [PMID 36517590]; FANCD2 (BioGRID) [PMID 31180492]; FBP1 (BioGRID) [PMID 32041737]; FBXO25 (BioGRID) [PMID 20473970]; FBXW7 (BioGRID) [PMID 33658012].
MYH14 interacts with FCF1 (IntAct/BioGRID) [PMID 28514442]; FGD5 (BioGRID) [PMID 33762435]; FHIP1B (IntAct) [PMID 34882091]; FOS (IntAct/BioGRID) [PMID 35140242]; FOXL1 (IntAct/BioGRID) [PMID 35140242]; GAGE5 (BioGRID) [PMID 33961781]; GAN (BioGRID) [PMID 26460568]; GFI1B (IntAct/BioGRID/HPRD) [PMID 16713569]; GNS (BioGRID) [PMID 35831314]; GOLGA2 (IntAct/BioGRID) [PMID 29568061]; GRB2 (IntAct) [PMID 12577067]; H1-5 (IntAct/BioGRID) [PMID 30021884]; H3C1 (IntAct/BioGRID) [PMID 29568061]; H3C10 (IntAct/BioGRID) [PMID 29568061]; H3C11 (IntAct/BioGRID) [PMID 29568061]; H3C12 (IntAct/BioGRID) [PMID 29568061]; H3C2 (IntAct/BioGRID) [PMID 29568061]; H3C3 (IntAct/BioGRID) [PMID 29568061]; H3C4 (IntAct/BioGRID) [PMID 29568061]; H3C6 (IntAct/BioGRID) [PMID 29568061]; H3C7 (IntAct/BioGRID) [PMID 29568061]; H3C8 (IntAct/BioGRID) [PMID 29568061]; HDAC1 (BioGRID) [PMID 35831314]; HDAC6 (BioGRID) [PMID 35676659]; HNRNPL (BioGRID) [PMID 28611215].
MYH14 interacts with HSPA4 (BioGRID) [PMID 35831314]; HTRA4 (IntAct/BioGRID) [PMID 31470122]; IFI16 (BioGRID) [PMID 33961781]; IGF2BP3 (BioGRID) [PMID 35031058]; INPPL1 (BioGRID) [PMID 35271311]; IRF8 (IntAct/BioGRID) [PMID 35140242]; ITSN1 (IntAct) [PMID 35914814]; JUN (IntAct) [PMID 25609649]; KIF14 (BioGRID) [PMID 31586073]; KIF20A (BioGRID) [PMID 31586073]; KIF23 (BioGRID) [PMID 31586073]; KLF10 (IntAct/BioGRID) [PMID 35140242]; LAMP1 (IntAct/BioGRID) [PMID 29568061]; LARP7 (BioGRID) [PMID 29845934]; LATS1 (BioGRID) [PMID 35941108]; LGR4 (BioGRID) [PMID 24639526]; LOXL2 (BioGRID) [PMID 31409639]; LRRC31 (BioGRID) [PMID 33005030]; LRRFIP2 (IntAct/BioGRID) [PMID 30021884]; LRRK2 (IntAct/BioGRID) [PMID 31046837]; LTN1 (BioGRID) [PMID 29540532]; MALL (BioGRID) [PMID 33961781]; MAPT (IntAct) [PMID 35063084]; MATR3 (BioGRID) [PMID 35831314]; MCM2 (BioGRID) [PMID 25963833].
MYH14 interacts with MDC1 (BioGRID) [PMID 22990118]; MED20 (IntAct/BioGRID) [PMID 25281560]; MEN1 (BioGRID) [PMID 35850772]; METTL14 (BioGRID) [PMID 36597993]; MKI67 (IntAct/BioGRID) [PMID 26949251]; MOSPD2 (IntAct) [PMID 29858488]; MYC (BioGRID) [PMID 29467282, 35013218]; MYCN (BioGRID) [PMID 35013218]; MYH10 (BioGRID) [PMID 35831314]; MYH9 (BioGRID) [PMID 22863883, 35831314]; MYL12A (BioGRID) [PMID 22863883, 35271311]; MYL12B (BioGRID) [PMID 33961781]; MYL3 (IntAct/BioGRID) [PMID 28514442, 33961781]; MYL6 (IntAct/BioGRID) [PMID 22863883, 28514442, 33961781]; MYL6B (BioGRID) [PMID 35271311]; MYL9 (BioGRID) [PMID 22863883]; NUP155 (IntAct/BioGRID) [PMID 26496610]; OTUD6B (BioGRID) [PMID 22863883]; PAF1 (BioGRID) [PMID 22863883]; PAN2 (BioGRID) [PMID 23398456]; PAX7 (IntAct/BioGRID) [PMID 35140242]; PDE4B (BioGRID) [PMID 34039624]; PER2 (BioGRID) [PMID 35122331]; PIK3CA (IntAct) [PMID 34591642]; PIK3R2 (BioGRID) [PMID 19380743].
MYH14 interacts with PLEKHA4 (BioGRID) [PMID 31091453]; PML (BioGRID) [PMID 34795231]; POLE3 (BioGRID) [PMID 35831314]; PPIP5K1 (BioGRID) [PMID 35271311]; PRKAG3 (IntAct/BioGRID) [PMID 32707033]; PRKD2 (BioGRID) [PMID 30652415]; PRKN (BioGRID) [PMID 35256949]; PSMA1 (IntAct/BioGRID) [PMID 29568061, 35831314]; PSMB10 (BioGRID) [PMID 35271311]; PSMD11 (BioGRID) [PMID 35831314]; PTP4A3 (BioGRID) [PMID 33961781]; RABL6 (BioGRID) [PMID 22863883]; RAD18 (BioGRID) [PMID 31076518]; RAF1 (BioGRID) [PMID 36244648]; RBX1 (BioGRID) [PMID 33961781]; RHOV (BioGRID) [PMID 31871319]; RMND5A (BioGRID) [PMID 29911972]; RNF181 (BioGRID) [PMID 29511261]; RPL7A (IntAct/BioGRID) [PMID 30021884]; RUVBL1 (BioGRID) [PMID 35831314]; S100A4 (BioGRID) [PMID 33961781]; SDCCAG8 (IntAct) [PMID 27224062]; SGK1 (BioGRID) [PMID 26186194]; SH3BGRL (BioGRID) [PMID 33961781]; SHC1 (BioGRID) [PMID 19380743].
MYH14 interacts with SIK2 (BioGRID) [PMID 33947818]; SIRT6 (BioGRID) [PMID 34244565]; SIRT7 (BioGRID) [PMID 22586326]; SLFN11 (BioGRID) [PMID 33536335, 33863777]; SLITRK2 (BioGRID) [PMID 33961781]; SNAPIN (IntAct/BioGRID) [PMID 23414517]; SOX2 (BioGRID) [PMID 34732716]; SP1 (BioGRID) [PMID 22266860]; SPDL1 (BioGRID) [PMID 30258100]; SRI (IntAct/BioGRID) [PMID 26496610]; SRSF10 (BioGRID) [PMID 34316707]; SSR3 (IntAct/BioGRID) [PMID 26496610]; STAT1 (IntAct/BioGRID) [PMID 35140242]; STAU1 (BioGRID) [PMID 30948266, 36232890]; STX17 (BioGRID) [PMID 33961781]; SUZ12 (BioGRID) [PMID 24457600]; TAF6 (BioGRID) [PMID 35831314]; TEK (IntAct/BioGRID) [PMID 35384245]; TET2 (BioGRID) [PMID 29735542]; TEX101 (IntAct/BioGRID) [PMID 30097533]; TFCP2 (BioGRID) [PMID 31501420]; TMPO (BioGRID) [PMID 28902428]; TNF (BioGRID) [PMID 27545878]; TRIM25 (IntAct) [PMID 22810585]; TRIM31 (BioGRID) [PMID 34650049].
MYH14 interacts with TRIM37 (BioGRID) [PMID 33194618]; TRPM6 (IntAct) [PMID 18675813]; TRPM7 (IntAct) [PMID 18675813]; UFL1 (BioGRID) [PMID 32807901]; UNC45A (IntAct/BioGRID) [PMID 28514442, 33961781]; USP11 (BioGRID) [PMID 33567341]; USP14 (BioGRID) [PMID 30425250]; WDR5 (BioGRID) [PMID 33022573]; YAP1 (BioGRID) [PMID 31501420]; ZBTB18 (IntAct) [PMID 35800763]; ZBTB44 (BioGRID) [PMID 26186194]; ZFYVE21 (BioGRID) [PMID 20890123]; ZIC3 (IntAct/BioGRID) [PMID 35140242]; ZNF746 (BioGRID) [PMID 25315684]; ZRANB1 (BioGRID) [PMID 35944360].